TG(14:0/18:2(9Z,12Z)/20:2n6)
Homo sapiens, Harmonizome dataset HMDB Metabolites of Enzymes

Link: http://www.hmdb.ca/metabolites/HMDB42528
Set type: metabolite
Association: protein-metabolite associations by manual literature curation
Measurement: association by literature curation

Genes (34):
LIPA, CPT1B, MTTP, CPT2, SLC27A1, MGLL, APOA4, APOC3, LPL, PLB1, PNPLA4, PNLIPRP1, APOB, APOA1, APOA5, MOGAT1, PNLIP, P4HB, PNPLA3, MOGAT2, DGAT2, APOE, LIPE, CETP, CPT1A,
LIPC, DGAT1, LIPF, MOGAT3, CD36, PNLIPRP2, CEL, LIPG, CES1
